PF4
Homo sapiens, Harmonizome dataset Pathway Commons Protein-Protein Interactions

platelet factor 4. This gene encodes a member of the CXC chemokine family. This chemokine is released from the alpha granules of activated platelets in the form of a homotetramer which has high affinity for heparin and is involved in platelet aggregation. This protein is chemotactic for numerous other cell type and also functions as an inhibitor of hematopoiesis, angiogenesis and T-cell function. The protein also exhibits antimicrobial activity against Plasmodium falciparum. [provided by RefSeq, Oct 2014] (NCBI Entrez Gene Database, 5196)

Link: http://www.ncbi.nlm.nih.gov/gene/5196
Set type: interacting protein
Association: protein-protein associations from low-throughput or high-throughput protein-protein interaction data
Measurement: association by data aggregation

Genes (47):
MAP2K3, RDX, PRKCD, CSNK1A1, FGF2, THBS1, PTK2, MAPK3, PRKCA, GNG2, MAP2K6, SDC2, CXCL12, SPHK1, CAMK2A, RASGRP2, NFATC2, F13A1, GNB1, GNAI2, GNAI3, PRKCG, MSN, PPP3CB, LDLR,
VCAN, SRGN, GNAO1, PTK2B, HSD17B4, CCL5, NFATC3, PROC, NOS3, MAPK1, THBD, GRK6, PLEK, CAVIN2, PROCR, GNAI1, CALM1, ACTN1, PRKCB, FKBP1A, GNAZ, CXCR3
